protein tag activity
Rattus norvegicus, Gene Ontology annotations

A molecular function exhibited by a protein that is covalently attached (AKA tagged or conjugated) to another protein where it acts as a marker, recognized by the cellular apparatus to target the tagged protein for some cellular process such as modification, sequestration, transport or degradation.

Identifier: GO:0031386
Synonyms: protein tag; ubiquitin-like protein modifier
Parent terms: is a molecular tag activity
Aspect: molecular function
Evidence codes: IBA biological aspect of ancestor; IEA electronic annotation; ISO sequence orthology

Genes annotated directly (2):
- Isg15 (ISG15 ubiquitin-like modifier): enables, IBA; IEA; ISO
- Sumo1 (small ubiquitin-like modifier 1): enables, IBA; ISO

Genes annotated directly: enables, IBA (12):
Atg12 Fau Nedd8 Rps27a Sumo2 Sumo3 Sumo4 Uba52 Ubb Ubbl1 Ubc Ubcl1
